Organism: Homo sapiens
Source: Rat Genome Database disease ontology annotations
Evidence codes: IAGP association of genotype and phenotype

Genes annotated directly (1):
- SLC28A1 (solute carrier family 28 member 1): IAGP from ClinVar; IAGP from OMIM; IAGP from ClinVar PMID:25741868

Disease: Uridine-Cytidineuria
Identifier: DOID:9002276
Synonyms: SLC28A1-RELATED CONDITION; URCTU
Parent terms: is a inherited metabolic disorder
